Organism: Homo sapiens
Source: miEAA, miRTarBase mature

microRNAs (1):
- hsa-miR-92b-3p

microRNA set: AMIGO1
